GO term: negative regulation of SNARE complex assembly
Species: Saccharomyces cerevisiae S288C
Database: Gene Ontology annotations
Description: Any process that decreases the frequency, rate or extent of assembly of the SNARE complex. The SNARE complex is a protein complex involved in membrane fusion; a stable ternary complex consisting of a four-helix bundle, usually formed from one R-SNARE and three Q-SNAREs with an ionic layer sandwiched between hydrophobic layers.
Identifier: GO:0035544
Parent terms: is a negative regulation of protein-containing complex assembly; is a negative regulation of vesicle fusion; is a regulation of SNARE complex assembly
Regulates: negatively regulates SNARE complex assembly
Aspect: biological process
Evidence codes: IDA direct assay; IGI genetic interaction; IPI physical interaction

Genes annotated directly (1):
- SEC6 (SNARE-binding exocyst subunit SEC6): involved in, IDA PMID:15835919; IPI with SEC9 PMID:15835919; IDA PMID:22114349; IGI with SEC9 PMID:22114349; 1 more
